GO term: maintenance of transcriptional fidelity during transcription elongation by RNA polymerase II
Species: Candida albicans SC5314
Database: Gene Ontology annotations
Description: Suppression of the occurrence of transcriptional errors, such as substitutions and/or insertions of nucleotides that do not correctly match the template base, during the process of transcription elongation from an RNA polymerase II promoter.
Identifier: GO:0001193
Synonyms: maintenance of transcriptional fidelity during DNA-dependent transcription elongation from RNA polymerase II promoter; maintenance of transcriptional fidelity during DNA-templated transcription elongation from RNA polymerase II promoter
Parent terms: is a maintenance of transcriptional fidelity during transcription elongation; part of transcription elongation by RNA polymerase II
Aspect: biological process
Evidence codes: IBA biological aspect of ancestor

Genes annotated directly (1):
- CAALFM_C207200WA (DNA-directed RNA polymerase II core subunit): involved in, IBA
